Gene set: KIF1C-AS1
Species: Homo sapiens
Database: Enrichr library lncHUB lncRNA Co-Expression
Set type: genes whose expression correlates most with the named gene across public RNA-seq samples
Resource: https://amp.pharm.mssm.edu/lnchub/

Genes (100):
- C1orf167 (chromosome 1 open reading frame 167)
- VPS53 (VPS53 subunit of GARP complex)
- LMOD2 (leiomodin 2)
- FEM1A (fem-1 homolog A)
- ART1 (ADP-ribosyltransferase 1)
- CACNA1S (calcium voltage-gated channel subunit alpha1 S)
- DUSP3 (dual specificity phosphatase 3)
- MYH13 (myosin heavy chain 13)
- PINK1 (PTEN induced kinase 1)
- SLC66A2 (solute carrier family 66 member 2)
- ACADS (acyl-CoA dehydrogenase short chain)
- LDHD (lactate dehydrogenase D)
- FYCO1 (FYVE and coiled-coil domain autophagy adaptor 1)
- XIRP2 (xin actin binding repeat containing 2)
- C10orf71 (chromosome 10 open reading frame 71)
- KANK1 (KN motif and ankyrin repeat domains 1)
- MYOM3 (myomesin 3)
- MAP4 (microtubule associated protein 4)
- SLC27A4 (solute carrier family 27 member 4)
- RNH1 (ribonuclease/angiogenin inhibitor 1)
- NLRX1 (NLR family member X1)
- SACK1G (scaffolding CK1 anchoring protein G)
- HARBI1 (harbinger transposase derived 1)
- CNPPD1 (cyclin Pas1/PHO80 domain containing 1)
- TOLLIP (toll interacting protein)
- SLC25A11 (solute carrier family 25 member 11)
- ANKRD23 (ankyrin repeat domain 23)
- MYOZ1 (myozenin 1)
- CLUH (CLUH binding protein of NUMT mRNA)
- HADHA (hydroxyacyl-CoA dehydrogenase trifunctional multienzyme complex subunit alpha)
- HSPB2 (heat shock protein family B (small) member 2)
- ZFYVE1 (zinc finger FYVE-type containing 1)
- LDB3 (LIM domain binding 3)
- TRDN (triadin)
- PITPNA (phosphatidylinositol transfer protein alpha)
- MYH2 (myosin heavy chain 2)
- ELAC2 (elaC ribonuclease Z 2)
- HSPB2-C11orf52 (HSPB2-C11orf52 readthrough (NMD candidate))
- CPLANE2 (ciliogenesis and planar polarity effector complex subunit 2)
- SHPK (sedoheptulokinase)
- RETSAT (retinol saturase)
- FBXO40 (F-box protein 40)
- KLHL30 (kelch like family member 30)
- NAGLU (N-acetyl-alpha-glucosaminidase)
- CKM (creatine kinase, M-type)
- UQCRC1 (ubiquinol-cytochrome c reductase core protein 1)
- ENO3 (enolase 3)
- FLII (FLII actin remodeling protein)
- NRAP (nebulin related anchoring protein)
- MINK1 (misshapen like kinase 1)
- HADHB (hydroxyacyl-CoA dehydrogenase trifunctional multienzyme complex subunit beta)
- TOM1L2 (target of myb1 like 2 membrane trafficking protein)
- MFN2 (mitofusin 2)
- SYPL2 (synaptophysin like 2)
- PTPN21 (protein tyrosine phosphatase non-receptor type 21)
- SLC2A4 (solute carrier family 2 member 4)
- CAMTA2 (calmodulin binding transcription activator 2)
- WDR81 (WD repeat domain 81)
- CTNS (cystinosin, lysosomal cystine transporter)
- ATG2A (autophagy related 2A)
- RILP (Rab interacting lysosomal protein)
- PSKH1 (protein serine kinase H1)
- MYOT (myotilin)
- RNF123 (ring finger protein 123)
- TECPR2 (tectonin beta-propeller repeat containing 2)
- MYO1C (myosin IC)
- KCNA7 (potassium voltage-gated channel subfamily A member 7)
- COG8 (component of oligomeric golgi complex 8)
- LGI3 (leucine rich repeat LGI family member 3)
- CHP1 (calcineurin like EF-hand protein 1)
- MLIP (muscular LMNA interacting protein)
- OGDH (oxoglutarate dehydrogenase)
- YIPF7 (Yip1 domain family member 7)
- LARS2 (leucyl-tRNA synthetase 2, mitochondrial)
- NATD1 (N-acetyltransferase domain containing 1)
- KLHL21 (kelch like family member 21)
- KIF1C (kinesin family member 1C)
- ILRUN (inflammation and lipid regulator with UBA-like and NBR1-like domains)
- FXR2 (FMR1 autosomal homolog 2)
- VPS18 (VPS18 core subunit of CORVET and HOPS complexes)
- PLD2 (phospholipase D2)
- CDC42BPB (CDC42 binding protein kinase beta)
- TBC1D16 (TBC1 domain family member 16)
- INPP5K (inositol polyphosphate-5-phosphatase K)
- DLST (dihydrolipoamide S-succinyltransferase)
- MYPN (myopalladin)
- COX10 (cytochrome c oxidase assembly factor heme A:farnesyltransferase COX10)
- CSRP3 (cysteine and glycine rich protein 3)
- MRM3 (mitochondrial rRNA methyltransferase 3)
- ACTN2 (actinin alpha 2)
- NMNAT1 (nicotinamide nucleotide adenylyltransferase 1)
- APEH (acylaminoacyl-peptide hydrolase)
- MYOM1 (myomesin 1)
- ACO2 (aconitase 2)
- COX6A2 (cytochrome c oxidase subunit 6A2)
- CAVIN4 (caveolae associated protein 4)
- LMOD3 (leiomodin 3)
- SMPX (small muscle protein X-linked)
- TTLL11 (tubulin tyrosine ligase like 11)
- MUL1 (mitochondrial E3 ubiquitin protein ligase 1)
